GO term: synaptic vesicle to endosome fusion
Species: Mus musculus
Database: Gene Ontology annotations
Description: Fusion of a synaptic vesicle with an endosome.
Identifier: GO:0016189
Parent terms: is a endosome organization; is a organelle fusion; part of synaptic vesicle endosomal processing
Aspect: biological process
Evidence codes: IDA direct assay; IEP expression pattern; IMP mutant phenotype; ISO sequence orthology

Genes annotated directly (1):
- Stx7 (syntaxin 7): involved in, IDA PMID:34408265; IEP PMID:34408265; IMP PMID:34408265

Genes annotated directly: involved in, ISO (4):
- Stx12 (syntaxin 12)
- Stx6 (syntaxin 6)
- Vamp4 (vesicle-associated membrane protein 4)
- Vti1a (vesicle transport through interaction with t-SNAREs 1A)
